# lpa

Organism: Homo sapiens
Source: Harmonizome dataset GeneRIF Biological Term Annotations
Set type: biological term
Association: gene-biological term associations from literature-supported statements describing functions of genes
Measurement: association by literature curation

lipoprotein, Lp(a). The protein encoded by this gene is a serine proteinase that inhibits the activity of tissue-type plasminogen activator I. The encoded protein constitutes a substantial portion of lipoprotein(a) and is proteolytically cleaved, resulting in fragments that attach to atherosclerotic lesions and promote thrombogenesis. Elevated plasma levels of this protein are linked to atherosclerosis. Depending on the individual, the encoded protein contains 2-43 copies of kringle-type domains. The allele represented here contains 15 copies of the kringle-type repeats and corresponds to that found in the reference genome sequence. [provided by RefSeq, Dec 2009] (NCBI Entrez Gene Database, 4018)

Genes (73):
- ADGRE5 (adhesion G protein-coupled receptor E5)
- AGTR1 (angiotensin II receptor type 1)
- ANXA5 (annexin A5)
- APOA1 (apolipoprotein A1)
- APOB (apolipoprotein B)
- APOC3 (apolipoprotein C3)
- APOE (apolipoprotein E)
- ARRB2 (arrestin beta 2)
- C5 (complement C5)
- CCL2 (C-C motif chemokine ligand 2)
- CCL4 (C-C motif chemokine ligand 4)
- CCN1 (cellular communication network factor 1)
- CCN2 (cellular communication network factor 2)
- CCND1 (cyclin D1)
- CFTR (CF transmembrane conductance regulator)
- CXCL8 (C-X-C motif chemokine ligand 8)
- EGFR (epidermal growth factor receptor)
- ENPP2 (ectonucleotide pyrophosphatase/phosphodiesterase 2)
- FLT1 (fms related receptor tyrosine kinase 1)
- GNA12 (G protein subunit alpha 12)
- GNA13 (G protein subunit alpha 13)
- GPR87 (G protein-coupled receptor 87)
- GRK2 (G protein-coupled receptor kinase 2)
- HDAC1 (histone deacetylase 1)
- HDAC2 (histone deacetylase 2)
- HIF1A (hypoxia inducible factor 1 subunit alpha)
- ICAM1 (intercellular adhesion molecule 1)
- IL6 (interleukin 6)
- ITGAV (integrin subunit alpha V)
- ITGB2 (integrin subunit beta 2)
- ITGB3 (integrin subunit beta 3)
- JUN (Jun proto-oncogene, AP-1 transcription factor subunit)
- KDR (kinase insert domain receptor)
- KLF5 (KLF transcription factor 5)
- LGALS1 (galectin 1)
- LIPH (lipase H)
- LIPI (lipase I)
- LPA (lipoprotein(a))
- LPAR1 (lysophosphatidic acid receptor 1)
- LPAR2 (lysophosphatidic acid receptor 2)
- LPAR3 (lysophosphatidic acid receptor 3)
- LPAR4 (lysophosphatidic acid receptor 4)
- LPAR5 (lysophosphatidic acid receptor 5)
- MAP2K4 (mitogen-activated protein kinase kinase 4)
- MAPK1 (mitogen-activated protein kinase 1)
- MAPK14 (mitogen-activated protein kinase 14)
- MMP2 (matrix metallopeptidase 2)
- MYC (MYC proto-oncogene, bHLH transcription factor)
- NFKB1 (nuclear factor kappa B subunit 1)
- NHERF2 (NHERF family PDZ scaffold protein 2)
- NOS2 (nitric oxide synthase 2)
- PCSK9 (proprotein convertase subtilisin/kexin type 9)
- PECAM1 (platelet and endothelial cell adhesion molecule 1)
- PLA2G2A (phospholipase A2 group IIA)
- PLCB3 (phospholipase C beta 3)
- PLG (plasminogen)
- PPARA (peroxisome proliferator activated receptor alpha)
- PPARG (peroxisome proliferator activated receptor gamma)
- PTGS2 (prostaglandin-endoperoxide synthase 2)
- PXN (paxillin)
- RALA (RAS like proto-oncogene A)
- RALB (RAS like proto-oncogene B)
- RHOA (ras homolog family member A)
- SCARB1 (scavenger receptor class B member 1)
- SIGLEC14 (sialic acid binding Ig like lectin 14)
- SP1 (Sp1 transcription factor)
- STIM1 (stromal interaction molecule 1)
- TNC (tenascin C)
- TP53 (tumor protein p53)
- TRIP6 (thyroid hormone receptor interactor 6)
- VASP (vasodilator stimulated phosphoprotein)
- VEGFA (vascular endothelial growth factor A)
- VIL1 (villin 1)
